# regulation of erythrocyte differentiation

Organism: Mus musculus
Source: miEAA, miRPathDB GO Biological process mature

microRNAs (12):
mmu-miR-34c-5p, mmu-miR-449b, mmu-miR-511-5p, mmu-miR-3078-5p, mmu-miR-23b-3p, mmu-miR-23a-3p, mmu-miR-135b-5p, mmu-miR-532-5p, mmu-miR-449a-5p, mmu-miR-449c-5p, mmu-miR-135a-5p, mmu-miR-582-5p
